Organism: Homo sapiens
Source: Orphanet rare diseases and associated genes

Associated genes (1):
- SLC39A8 (solute carrier family 39 member 8): disease-causing germline mutation(s), PMID:26637978 PMID:26637979

Disease: SLC39A8-CDG
A rare congenital disorder of glycosylation characterized by infantile onset of global developmental delay, severe intellectual disability, hypotonia, and variable additional features including short stature, cranial asymmetry, seizures, strabismus, recurrent infections, and osteopenia, among others. Laboratory analysis reveals decreased blood levels of zinc and manganese, as well as an abnormal serum transferrin glycosylation pattern with decreased tetrasialo- and increased asialo-, monosialo-, disialo, and trisialo-transferrin, consistent with a type II congenital disorder of glycosylation. Brain imaging shows cerebellar and/or cerebral atrophy.
Identifier: ORPHA:468699
Parent terms: is a Syndrome with a cerebellar malformation as a major feature; is a Multiple congenital anomalies/dysmorphic syndrome-intellectual disability; is a Disorder of protein N-glycosylation; is a Disorder of manganese transport; is a Congenital disorder of glycosylation with neurological involvement; is a Neurometabolic disease; is a Genetic syndrome with a cerebellar malformation as a major feature; is a Genetic multiple congenital anomalies/dysmorphic syndrome-intellectual disability
